Disease: polycystic lipomembranous osteodysplasia with sclerosing leukoencephalopathy 1
Species: Homo sapiens
Database: GenCC gene-disease validity submissions
Identifier: MONDO:0020749

Genes (1):
- TYROBP (transmembrane immune signaling adaptor TYROBP): moderate (autosomal recessive, Ambry Genetics); strong (autosomal recessive, Genomics England PanelApp); strong (autosomal recessive, Labcorp Genetics (formerly Invitae)) PMID:120196 PMID:10888890; strong (autosomal recessive, PanelApp Australia) PMID:10888890 PMID:12370476
